Disease: 3-methylglutaconic aciduria type 9
Species: Drosophila melanogaster
Database: Alliance of Genome Resources disease annotations
Description: A 3-methylglutaconic aciduria that has material basis in homozygous mutation in the TIMM50 gene on chromosome 19q13.2.
Identifier: DOID:0070002
Synonyms: 3-methylglutaconic aciduria type IX; 3-methylglutaconic aciduria type IX, MGCA9; 3-methylglutaconic acuduria type IX, MGCA9; MGCA9; TIMM50-RELATED CONDITION
Parent terms: is a autosomal recessive disease; is a 3-methylglutaconic aciduria
Evidence codes: IEA electronic annotation

Associated genes (3):
- ttm50 (tiny tim 50): implicated via orthology, IEA based on TIMM50 (Hsa)
- ttm3 (tiny tim 3): implicated via orthology, IEA based on TIMM50 (Hsa)
- ttm2 (tiny tim 2): implicated via orthology, IEA based on TIMM50 (Hsa)
